Organism: Rattus norvegicus
Source: Rat Genome Database disease ontology annotations
Evidence codes: IDA direct assay; IEP expression pattern; IMP mutant phenotype; ISO sequence orthology

Genes annotated directly (38):
- Tmem70 (transmembrane protein 70): ISO from ClinVar PMID:17576681
- Ppbp (pro-platelet basic protein): ISO PMID:31237986
- Lhb (luteinizing hormone subunit beta): ISO from CTD PMID:6350720
- Cxcl10 (C-X-C motif chemokine ligand 10): IEP PMID:16469832
- Tshb (thyroid stimulating hormone subunit beta): ISO from CTD PMID:6350720
- Trpv1 (transient receptor potential cation channel, subfamily V, member 1): IDA PMID:15950380
- Ivd (isovaleryl-CoA dehydrogenase): ISO from ClinVar PMID:25741868
- Vwf (von Willebrand factor): ISO PMID:31237986
- Btk (Bruton tyrosine kinase): exacerbates, ISO PMID:26581914
- Trh (thyrotropin releasing hormone): ISO from CTD PMID:6350720
- Il12b (interleukin 12B): ISO from CTD PMID:16369138
- Fas (Fas cell surface death receptor): IEP PMID:18410517
- Nos2 (nitric oxide synthase 2): ISO from CTD PMID:24675228
- Cirbp (cold inducible RNA binding protein): severity, IMP PMID:31271215
- Ppp1r21 (protein phosphatase 1, regulatory subunit 21): ISO from ClinVar PMID:25741868
- Gnrh1 (gonadotropin releasing hormone 1): ISO from CTD PMID:6350720
- Pf4 (platelet factor 4): ISO PMID:31237986
- Mdm2 (MDM2 proto-oncogene): IEP PMID:15777295
- Faslg (Fas ligand): IEP PMID:18410517
- Gcg (glucagon): ISO from CTD PMID:10464538
- Oprd1 (opioid receptor, delta 1): IEP PMID:21377399
- Bcl2 (BCL2, apoptosis regulator): IEP PMID:25996932
- Chrnb2 (cholinergic receptor nicotinic beta 2 subunit): ISO from CTD PMID:14982698
- Prkcd (protein kinase C, delta): ISO from CTD PMID:30366073
- Selp (selectin P): ISO PMID:31237986
- Ccl20 (C-C motif chemokine ligand 20): IEP PMID:16469832
- Ncf1 (neutrophil cytosolic factor 1): ISO from CTD PMID:30366073
- Tnf (tumor necrosis factor): ISO from CTD PMID:16369138
- Cnr1 (cannabinoid receptor 1): ISO from CTD PMID:27149200
- Acss1 (acyl-CoA synthetase short-chain family member 1): ISO PMID:19187775
- Ttr (transthyretin): IEP PMID:21377399
- Zfp91 (zinc finger protein 91): ISO from CTD PMID:34942311
- Abca12 (ATP binding cassette subfamily A member 12): ISO from ClinVar PMID:19664001
- Sod1 (superoxide dismutase 1): ISO from CTD PMID:11731100
- Pura (purine rich element binding protein A): ISO from ClinVar PMID:25741868
- Il12a (interleukin 12A): ISO from CTD PMID:16369138
- Hsf1 (heat shock transcription factor 1): IEP PMID:25996932
- Hcrt (hypocretin neuropeptide precursor): ISO from CTD PMID:26799708

Further genes annotated to more specific terms (1):
Ryr1

Disease: Hypothermia
Lower than normal body temperature, especially in warm-blooded animals.
Identifier: DOID:9002395
Synonyms: Accidental Hypothermia; Accidental Hypothermias; Hypothermias
Parent terms: is a Body Temperature Changes
Child terms with annotated genes: Malignant Hypothermia (1)
